primary autosomal recessive microcephaly 31
Rattus norvegicus, Rat Genome Database disease ontology annotations

A primary autosomal recessive microcephaly that is characterized by progressive small head circumference and poor overall postnatal growth and that has material basis in homozygous mutation in the CDK4 gene on chromosome 12q14.

Identifier: DOID:0051074
Synonyms: MCPH31
Parent terms: is a autosomal recessive primary microcephaly
Evidence codes: ISO sequence orthology

Genes annotated directly (1):
- Cdk4 (cyclin-dependent kinase 4): ISO from OMIM; ISO from ClinVar PMID:17576681
